# glycogen granule (GO:0042587)

Organism: Mus musculus
Source: miEAA, GO Annotations indirect mature

microRNAs (19):
mmu-miR-669d-5p mmu-miR-17-5p mmu-miR-124-3p mmu-miR-664-3p mmu-miR-106a-5p mmu-miR-574-5p mmu-miR-874-3p mmu-miR-20a-5p mmu-miR-291b-3p mmu-miR-15a-5p mmu-miR-181a-5p mmu-miR-93-5p mmu-miR-20b-5p mmu-miR-1199-5p mmu-miR-301b-3p mmu-miR-106b-5p mmu-miR-125a-5p mmu-miR-125b-5p mmu-miR-362-5p
